Gene list: small ectoplacental cone
Species: Mus musculus (genes given as human orthologs)
Database: Harmonizome dataset MPO Gene-Phenotype Associations
Description: reduced size of the thickened trophoblast of the blastocyst in rodents that becomes the fetal portion of the placenta (Mammalian Phenotype Ontology, MP_0002584)
Link: http://www.informatics.jax.org/searches/Phat.cgi?id=MP:0002584
Set type: phenotype
Association: gene-phenotype associations from phenotyping studies of knockout mice
Measurement: association by various assays depending on phenotype

Genes (13):
BPTF, CHM, GNPNAT1, HAND1, MTOR, NF2, NODAL, PNPLA6, RTEL1, SMAD4, TFAP2C, TFDP1, THBD
